# regulation of cell migration involved in sprouting angiogenesis

Organism: Mus musculus
Source: Gene Ontology annotations
Aspect: biological process
Evidence codes: IMP mutant phenotype

Any process that modulates the frequency, rate or extent of cell migration involved in sprouting angiogenesis. Cell migration involved in sprouting angiogenesis is the orderly movement of endothelial cells into the extracellular matrix in order to form new blood vessels contributing to the process of sprouting angiogenesis.

Genes annotated directly (2):
- Fbxw7 (F-box and WD-40 domain protein 7): involved in, IMP PMID:23507969
- Nr2e1 (nuclear receptor subfamily 2, group E, member 1): acts upstream of or within, IMP (regulates cell migration involved in sprouting angiogenesis) PMID:16424942

Further genes annotated to more specific terms (39):
Abl1, Akt3, Anxa1, Card10, Cib1, Dll4, Fgf2, Fgfbp1, Foxc2, Gata2, Grem1, Hdac5, Hdac7, Hdac9, Hmox1, Itgb1bp1, Jcad, Kdr, Klf4, Map2k5, Meox2, Mmrn2, Notch1, Nrp1, Nus1,
Pdcd10, Pik3c2a, Pik3r2, Plk2, Ptgs2, Rhoa, Rhoj, Spred1, Srpx2, Stard13, Tbxa2r, Tgfbr3, Thbs1, Vegfa

Identifier: GO:0090049
Parent terms: is a regulation of blood vessel endothelial cell migration
Regulates: regulates cell migration involved in sprouting angiogenesis
Child terms with annotated genes: positive regulation of cell migration involved in sprouting angiogenesis (23); negative regulation of cell migration involved in sprouting angiogenesis (16)
